MSX1 (msh homeobox 1)
Homo sapiens, ChEA3 tissue library, breast

Content: genes co-expressed with the factor in samples of this tissue

Co-expressed genes (300):
HMGA2, RP11-53M11.5, GPC3, CRB2, LEFTY1, FZD5, SOX17, SEMA3D, MGAT3, ITM2C, DAPK1, GUCA2B, HOXA10, ARSL, MYH10, TNNC1, TRPC6, TRIM71, MTNR1A, NUAK1, HOXA10-HOXA9, ASRGL1, CA8, ID4, GLIS3,
HNF1B, RAB3B, PDPN, PAX2, COL26A1, ALDH1A1, DAB1, PREX2, POU3F3, KISS1R, EYA4, RCC2P6, FGF18, GUCA2A, LGR4, MDK, PAX8, ADGRL2, RP11-11A9.1, PRSS35, VLDLR, NTN3, RP13-644M16.5, TMEM178A, PRRX2,
RIPK2, CABCOCO1, BTBD3, HAVCR1, HOXA9, TMIE, PDXK, AP1S2, MECOM, HDAC9, MYCL, ZDHHC8BP, CDCA7, PRR13P5, IGF2BP1, FIGNL2, ID3, PLBD1, KLHL14, HS6ST1, PSG2, SPRY2, ZBTB45P2, RBMS1, LIX1,
PLS3, HNRNPA1, GPC4, BASP1P1, RP11-436M15.1, PEG10, H2BC19P, STX18, SMAD6, CHST9, TMEFF1, TOX, RP11-501C14.7, WNT8B, ST6GALNAC1, RP11-485B17.12, DLX6, AC007326.9, RCOR2, ANXA4, SLC12A3, BEX2, SPRY1, NKX6-3, CERS1,
DYM, ZFTA, ZAR1, TPM1, SLC2A13P1, CGNL1, WWC2, RPS24P17, CLIC5, RHEX, KB-1592A4.16, NR2F2, PNMA8A, TKT, ISYNA1, TES, MKRN5P, BCL9, SINHCAFP3, IGF2BP2, GOLIM4, HNRNPA0, PSAT1, ITM2B, VCAN,
RP11-807H22.5, LIN28A, RP11-123K3.4, EFNA2, CTTNBP2, SALL1, ANKRD33B, IGF2BP3, AC007389.1, WASF1, GPX7, WLS, USP44, CDH17, PCDH9, ATL2, WDR82, RPSAP70, NEUROD2, LDHB, TXNDC12, CAMK2D, PPM1B, CFAP95, PITPNM1,
OLFML1, COBLL1, AC243734.1, GLI2, SLIT2, RP13-644M16.1, LPGAT1, TLN2, GSTP1, NUS1P2, B3GALT1, KLF14, KCNJ2, FAM171B, LAMC1, TWSG1, TMEM47, NAB1, PAQR8, GNAI1, RPL3, CDH24, ARHGAP23, HS6ST2, SCIN,
PRRG3, RAB12, SHROOM3, CENPV, ADAM10, SLC44A5, AC073415.2, PURG, VGLL4, TMSB15A, GULP1, WDR91, TCEAL7, ZNF423, PHF21B, RAB8B, INAVA, FIMP1, HMGN1P34, USP17L12, MMP24, KIRREL1, FOXC1, SMO, PLXND1,
MFHAS1, RP1-169I5.4, SSTR2, KB-1269D1.8, HKDC1, AC007325.2, OR6T1, PLEKHA7, LRATD2, NEURL1, PELI2, ZBTB45P1, FOLR1, SDC2, RP11-458I7.1, TCEA1, PABPC4L, BTBD9, LRP6, CBS, RP11-569A2.2, APLP2, XPR1, ZIC2, ATP5F1A,
ARID3A, RP11-611L7.2, LYPD6, METTL16, MAL, DPPA4, FABP3, PRX, SALL2, CYCSP2, CSPG5, CERT1, CTD-2298J14.1, DBIP2, THTPA, RAD54L2, CELA3A, GMFB, XXBAC-BPG32J3.22, APBA1, RP11-3K24.2, PKD2, AC009336.19, RP11-37J13.1, LDHAL6FP,
MINDY2, ZNF3, NETO2, FGF23, AC007677.2, OXA1L, RP11-22B23.2, RAB34, HMX2, DGCR6, CBX5, CCNQP3, RPL4P6, EN2, ZNF302, TCF12, CALCRL, CTD-2013N17.1, PKP2, DENND1A, SH3GL2, SEPTIN11, PTAR1, CH17-124M20.1, NRTN,
GCNT4, CD99P1, ANKRD19P, SEPTIN2, OPRK1, CST2P1, JADE1, RASSF9, TWIST1, TMEM160, DPPA2, POGLUT2, JAG1, RP11-119D9.4, PDE3A, YWHAQP9, FAM86JP, RAB40A, TMEM200B, BX072566.1, ZNRF3, ROBO2, ENTREP2, TOMM22P2, EMX2
